KDR (kinase insert domain receptor)
Homo sapiens, KEA3, STRING library

Content: functional partners from STRING

Associated proteins (2266):
A1BG-AS1 AAR2 ABCA1 ABCB1 ABCB5 ABCB6 ABCB7 ABCC1 ABCC6 ABCG1 ABCG2 ABI1 ABI2 ABL1 ABL2 ACADM ACAN ACE ACE2 ACHE ACKR1 ACKR2 ACKR3 ACKR4 ACP1
ACP5 ACTA1 ACTA2 ACTB ACTC1 ACTG1 ACTL6A ACTN2 ACTR1A ACTR1B ACVR1 ACVR1B ACVR1C ACVR2B ACVRL1 ADAM10 ADAM12 ADAM15 ADAM17 ADAM9 ADAMTS1 ADAMTS5 ADAMTS9 ADCY10 ADCY3
ADGRA2 ADGRA3 ADGRB1 ADGRB3 ADGRE1 ADGRL3 ADGRL4 ADIPOQ ADK ADM ADORA1 ADORA2A ADORA2B ADRA2A ADRB2 ADRB3 AFF4 AFP AGER AGO2 AGRN AGRP AGT AGTR1 AGTR2
AHR AIF1 AIMP1 AKAP1 AKAP12 AKR1B1 AKR1C3 AKT1 AKT1S1 AKT2 AKT3 ALB ALCAM ALDH1A1 ALDH1A2 ALDOB ALK ALOX15 ALOX5 ALPL ALX1 AMBP AMH AMOT ANG
ANGPT1 ANGPT2 ANGPT4 ANGPTL1 ANGPTL2 ANGPTL3 ANGPTL4 ANGPTL6 ANKRD1 ANO1 ANOS1 ANPEP ANTXR1 ANTXR2 ANXA1 ANXA2 ANXA5 AOC3 APAF1 APC APEX1 APLN APLNR APOA1 APOB
APOE APP APPL1 AQP1 AQP4 AQP5 AR ARAF ARAP3 AREG ARF1 ARF3 ARF4 ARF5 ARF6 ARFGAP2 ARG1 ARHGAP18 ARHGAP35 ARHGAP5 ARHGEF12 ARHGEF15 ARID1A ARL17A ARL17B
ARMS2 ARNT ARSB ARSL ASB5 ASB9 ASCL1 ASPN ATF2 ATF6 ATM ATP11A ATP12A ATP4A ATP7A ATR ATRX AURKA AURKB AXIN1 AXIN2 AXL AZU1 B2M B4GALT1
BACE1 BAD BAIAP2 BANF1 BANK1 BAX BAZ2A BAZ2B BCAN BCAR1 BCHE BCKDHB BCL2L1 BCL2L10 BCL2L11 BCL6B BCR BDKRB2 BDNF BECN1 BEND3 BGLAP BGN BHLHE22 BIRC2
BIRC3 BIRC5 BLNK BMI1 BMP1 BMP10 BMP2 BMP4 BMP5 BMP6 BMP7 BMPER BMPR1A BMPR1B BMPR2 BMX BNIP3 BOC BPIFB4 BPIFB6 BRAF BRCA1 BRCA2 BRD2 BRD4
BRK1 BSG BTC BTK BTRC C12orf75 CA2 CA4 CA7 CA9 CABIN1 CADM1 CADM3 CADM4 CALCA CALCRL CALD1 CALR CALU CARM1 CARTPT CASP1 CASP3 CASP7 CASP8
CASP9 CASR CAT CAV1 CAV2 CAV3 CAVIN2 CBFA2T3 CBL CBLB CBLC CCBE1 CCDC6 CCL11 CCL13 CCL17 CCL19 CCL2 CCL20 CCL21 CCL22 CCL24 CCL27 CCL3 CCL4
CCL4L1 CCL5 CCL7 CCL8 CCM2 CCM2L CCN1 CCN2 CCNA2 CCNB1 CCND1 CCND2 CCND3 CCNE1 CCR1 CCR10 CCR2 CCR3 CCR4 CCR5 CCR7 CD101 CD14 CD151 CD163
CD19 CD1A CD1C CD2 CD200 CD209 CD22 CD24 CD248 CD274 CD276 CD28 CD2AP CD33 CD34 CD36 CD38 CD3E CD4 CD40 CD40LG CD44 CD47 CD5 CD52
CD55 CD58 CD6 CD63 CD68 CD69 CD74 CD79B CD80 CD82 CD83 CD86 CD8A CD9 CD93 CDC25A CDC25B CDC25C CDC42 CDC42BPA CDC42BPB CDC7 CDCP1 CDH1 CDH11
CDH13 CDH15 CDH17 CDH2 CDH3 CDH5 CDH8 CDK1 CDK2 CDK4 CDK5 CDK6 CDKN1A CDKN1B CDKN1C CDKN2A CDKN2B CDKN3 CDX1 CDX2 CDX4 CEACAM5 CEACAM8 CEBPA CEBPB
CEBPD CENPE CENPF CEP70 CER1 CES1 CES2 CES3 CES4A CES5A CFB CFH CFL1 CFLAR CFP CFTR CGNL1 CHAD CHEK1 CHEK2 CHGA CHI3L1 CHIC1 CHIC2 CHKA
CHKB CHL1 CHMP3 CHRD CHRNA3 CHRNA4 CHRNA5 CHST14 CISH CITED2 CLCA1 CLDN3 CLDN5 CLEC11A CLEC14A CLEC1B CLEC4A CLEC4C CLEC4E CLEC4M CLEC6A CLIC4 CLOCK CLTC CLTCL1
CLU CNMD CNN1 CNN2 CNN3 CNOT1 CNTF CNTLN COL12A1 COL14A1 COL18A1 COL1A1 COL1A2 COL21A1 COL22A1 COL2A1 COL3A1 COL4A1 COL4A2 COL4A3 COL4A5 COL5A1 COL5A2 COL6A1 COX8A
CPB1 CREB1 CREBBP CRIPTO CRK CRKL CRP CRYAA CSF1 CSF1R CSF2 CSF2RA CSF2RB CSF3 CSF3R CSH1 CSK CSMD2 CSMD3 CSN3 CSNK1D CSNK1E CSPG4 CTAG1A CTAG1B
CTBP1 CTBP2 CTBS CTF1 CTLA4 CTNNA1 CTNNB1 CTNNBL1 CTNND1 CTNND2 CTRL CTSA CTSB CTSD CTSG CTSK CTSL CTTN CUL1 CUL2 CUX1 CX3CL1 CX3CR1 CXCL1 CXCL10
CXCL11 CXCL12 CXCL13 CXCL14 CXCL16 CXCL2 CXCL3 CXCL5 CXCL8 CXCL9 CXCR1 CXCR2 CXCR3 CXCR4 CXCR5 CXXC5 CYBA CYBB CYCS CYFIP1 CYFIP2 CYP17A1 CYP19A1 CYP1A1 CYP1A2
CYP1B1 CYP27A1 CYP2A6 CYP2B6 CYP2C8 CYP2D6 CYP3A4 CYP3A5 CYP7A1 CYP8B1 CYYR1 DAB2 DAB2IP DAXX DCBLD2 DCN DCT DCX DCXR DDAH2 DDIT3 DDR1 DDR2 DDT DDX41
DDX53 DECR1 DEFB103A DEFB103B DHFR DHH DIABLO DICER1 DKK1 DKK3 DLD DLG3 DLK1 DLL1 DLL3 DLL4 DLX2 DMD DNA2 DNASE1 DNM2 DNMT1 DNMT3B DNTT DOCK1
DOCK2 DOCK3 DOCK4 DOCK5 DOCK6 DOCK7 DOCK9 DOK1 DOK2 DOK3 DOK4 DOK5 DOK6 DPP4 DPYD DPYSL3 DRD1 DRD2 DRD3 DRD4 DRD5 DROSHA DUSP1 DUSP12 DUSP4
DUSP5 DUSP6 DUT DVL1 DVL2 DYNLT2 DYRK1A E2F1 E2F3 E2F4 ECE1 ECSCR ECT2L EDA EDIL3 EDN1 EDNRA EDNRB EEA1 EEF1A2 EEF2 EEF2K EFEMP1 EFNA1 EFNA2
EFNA3 EFNA4 EFNA5 EFNB1 EFNB2 EFNB3 EFS EGF EGFL7 EGFLAM EGFR EGLN1 EGLN2 EGLN3 EGR1 EGR3 EIF2AK3 EIF4E EIF4EBP1 EIF5B ELANE ELAVL1 ELAVL3 ELF5 ELMO1
ELMO2 ELMO3 ELN ELOB ELOC EMCN EML4 ENG ENHO ENO2 ENPP2 ENTHD1 EOMES EP300 EPAS1 EPC2 EPCAM EPHA1 EPHA10 EPHA2 EPHA3 EPHA4 EPHA5 EPHA6 EPHA7
EPHA8 EPHB1 EPHB2 EPHB3 EPHB4 EPHB6 EPN1 EPN2 EPN3 EPO EPOR EPRS1 EPYC ERAS ERBB2 ERBB3 ERBB4 ERCC1 ERCC6 EREG ERG ERP29 ESAM ESM1 ESR1
ESR2 ESRRA ESRRB ETS1 ETS2 ETV1 ETV2 ETV4 ETV6 EWSR1 EXOSC10 EYS EZH2 EZR F10 F11R F2 F2R F2RL1 F3 F8 FABP1 FABP4 FADD FAS
FASLG FASN FAT1 FAT4 FAU FBLN1 FBLN5 FBN1 FBXW11 FBXW7 FCGR1A FCGR1BP FCGR2A FCGR2B FCGRT FEN1 FER FES FGD5 FGF1 FGF10 FGF11 FGF12 FGF13 FGF14
FGF16 FGF17 FGF18 FGF19 FGF2 FGF20 FGF21 FGF22 FGF23 FGF3 FGF4 FGF5 FGF6 FGF7 FGF8 FGF9 FGFR1 FGFR1OP2 FGFR2 FGFR3 FGFR4 FGR FH FIP1L1 FKBP10
FKBP1A FKBP4 FKBP5 FKBP6 FLI1 FLII FLNA FLNB FLRT3 FLT1 FLT3 FLT3LG FLT4 FMN1 FMNL2 FMNL3 FMOD FN1 FNDC1 FOLH1 FOLR1 FOS FOSL1 FOXA1 FOXA2
FOXB1 FOXC1 FOXC2 FOXD1 FOXD3 FOXE1 FOXF1 FOXH1 FOXJ1 FOXM1 FOXN1 FOXN3 FOXO1 FOXO3 FOXO4 FOXP3 FOXRED1 FRK FRS2 FRS3 FRZB FSHB FST FSTL1 FURIN
FUS FUT4 FUT8 FYN FZD1 FZD4 FZD6 FZD7 FZR1 G6PD GAB1 GABARAP GABARAPL1 GABARAPL2 GABPB1 GABRA1 GADD45A GALC GALK1 GALNT12 GAPDH GAPDHS GAS6 GAST GATA1
GATA2 GATA3 GATA4 GATA5 GATA6 GATAD1 GATC GCG GCH1 GCM1 GDF15 GDF2 GDF3 GDF5 GDF6 GDNF GFAP GFI1 GFI1B GFRA1 GGT1 GGT2P GGTLC3 GH1 GH2
GHR GHRH GHRHR GHRL GINS2 GIPC1 GIPC2 GJA1 GJA4 GJA5 GLI1 GLI2 GLI3 GLUL GNA11 GNA14 GNAO1 GNAQ GNAS GNRH1 GNRHR GOLGA7 GP1BA GP9 GPC1
GPC2 GPC3 GPC4 GPC5 GPC6 GPRIN2 GPT GPX1 GRAP GRAP2 GRAPL GRB10 GRB2 GRB7 GREM1 GRIN2B GRM6 GRM8 GRP GRPR GSC GSK3B GSTM1 GSTP1 GSX2
GTF2I GTF2IRD1 GUCA1A GUCY1B1 GUCY2F GYPA GZMB H2AX H2BC1 H2BC21 H3-7 HAND1 HAND2 HAP1 HAPLN1 HAPLN2 HAUS3 HAVCR2 HBB HBE1 HBEGF HBZ HCCS HCK HCLS1
HCN3 HCN4 HDAC1 HDAC2 HDAC5 HDAC6 HDAC7 HDAC9 HDGF HEG1 HEPH HES3 HES5 HEY1 HEY2 HEYL HGF HGS HHEX HHIP HIC1 HIF1A HIF1AN HIF3A HK1
HLA-A HMCN1 HMCN2 HMGA2 HMGB1 HMOX1 HMOX2 HNF1A HNF4A HNRNPL HOXA3 HOXA5 HOXA9 HOXB1 HOXB2 HOXB3 HOXB4 HOXB5 HOXB6 HOXB7 HOXB8 HOXD3 HPGDS HPN HPRT1
HPSE HPX HRAS HRG HSP90AA1 HSP90AB1 HSP90B1 HSPA13 HSPA4 HSPA5 HSPA8 HSPB1 HSPB2 HSPB3 HSPB6 HSPG2 HTRA1 HYDIN IBSP ICAM1 ICAM2 ICAM3 ID1 ID2 ID3
ID4 IDH1 IDH2 IDO1 IFNA1 IFNG IFT88 IGDCC3 IGF1 IGF1R IGF2 IGF2BP3 IGF2R IGFBP1 IGFBP2 IGFBP3 IGFBP4 IGFBP5 IGFBP7 IGFBPL1 IGSF3 IGSF8 IHH IKBKE IL10
IL11 IL13 IL15 IL17A IL18 IL1A IL1B IL1R1 IL2 IL21 IL3 IL32 IL33 IL34 IL3RA IL4 IL4R IL5 IL6 IL6R IL7 ILK INHA INHBA INS
INSR IP6K3 IQGAP1 IQSEC1 IRF1 IRS1 IRX4 ISG15 ISL1 ISLR ITCH ITGA1 ITGA2 ITGA2B ITGA4 ITGA5 ITGA6 ITGA9 ITGAM ITGAV ITGAX ITGB1 ITGB2 ITGB3 ITGB4
ITGB5 ITGB8 ITIH4 ITK ITPKB ITPKC JAG1 JAG2 JAK1 JAK2 JAK3 JAM3 JUN JUNB KAT2B KAT5 KAT7 KCNA2 KCNA5 KCNH2 KCNMA1 KCTD11 KCTD17 KCTD2 KCTD20
KCTD3 KCTD7 KCTD9 KDM1A KDM6A KEAP1 KIDINS220 KIF11 KIF5B KIRREL1 KIT KITLG KL KLB KLF1 KLF17 KLF2 KLF4 KLF5 KLF6 KLHL29 KLK3 KLK4 KLRD1 KLRK1
KMT2A KNG1 KRAS KRIT1 KRT14 KRT18 KRT19 KRT5 KRT7 KRT8 KSR1 KSR2 L1CAM LAG3 LAMA1 LAMA2 LAMA4 LAMA5 LAMB1 LAPTM4A LCK LCLAT1 LCN2 LCP1 LCT
LCTL LDB2 LDHA LDHB LDLR LEF1 LEFTY1 LEFTY2 LEO1 LEP LEPR LGALS1 LGALS3 LGALS4 LGALS9 LGR4 LGR5 LGR6 LHB LHCGR LHX1 LHX3 LIF LIFR LIG4
LIN28A LINGO1 LMNA LMO2 LNX1 LNX2 LOC102724560 LOX LOXL2 LPAR1 LPL LRFN5 LRIG1 LRIG3 LRIT1 LRIT3 LRP1 LRP1B LRP2 LRP4 LRP5 LRP5L LRP6 LRP8 LRRC32
LRRC63 LRRIQ3 LRRK1 LRRK2 LRRN1 LRRN2 LRRTM1 LSM5 LTBP1 LUM LY6K LY75 LY86 LYL1 LYN LYVE1 MADCAM1 MAEA MAF MAG MAGEA3 MANF MAP1LC3A MAP1LC3B MAP1LC3B2
MAP1LC3C MAP2K1 MAP2K2 MAP2K7 MAP3K10 MAP3K11 MAP3K21 MAP3K9 MAPK1 MAPK10 MAPK11 MAPK12 MAPK13 MAPK14 MAPK3 MAPK7 MAPK8 MAPK9 MAPKAPK2 MAPKAPK3 MAPKAPK5 MCAM MCL1 MDK MDM2
MDM4 MED12 MEF2A MEF2C MEIS1 MEN1 MEOX1 MEOX2 MERTK MESP1 MESP2 MET METAP2 MFSD2A MGAM MGAT4A MGAT5 MGMT MGP MICA MIF MIPOL1 MITF MIXL1 MKI67
MLEC MLH1 MLH3 MLST8 MME MMEL1 MMP1 MMP10 MMP11 MMP12 MMP13 MMP14 MMP15 MMP16 MMP17 MMP19 MMP2 MMP20 MMP24 MMP25 MMP27 MMP3 MMP7 MMP8 MMP9
MMRN2 MMS19 MNX1 MPDZ MPEG1 MPL MPO MPP3 MPP7 MRAP MRAS MRC1 MRC2 MRPL49 MSC MSH2 MSH6 MSLN MSN MST1R MSTN MT-CO1 MTHFR MTOR MUC1
MUC4 MUC5AC MUSK MUTYH MX1 MXRA5 MXRA8 MYB MYC MYCL MYCN MYCT1 MYD88 MYF5 MYH1 MYH11 MYH6 MYH7 MYL2 MYL7 MYL9 MYLK MYO18A MYO1C MYOCD
MYOD1 MYOF MYOG MYOM2 NAMPT NANOG NAXD NBPF1 NBPF12 NCAM1 NCF1 NCF2 NCK1 NCK2 NCKAP1 NCKAP1L NCOA3 NCOA4 NCOR2 NDP NDST1 NDUFA1 NECTIN2 NEDD4 NEDD8
NEDD8-MDP1 NEDD9 NES NEURL1B NEUROD1 NEXMIF NF1 NF2 NFAT5 NFATC1 NFATC2 NFATC3 NFATC4 NFE2 NFE2L2 NFKB1 NFKBIA NGF NGFR NHERF1 NID1 NKX2-1 NKX2-5 NME1 NME1-NME2
NME2 NOA1 NODAL NOG NOS1 NOS2 NOS3 NOTCH1 NOTCH2 NOTCH3 NOTCH4 NOX1 NOX4 NOX5 NPEPPS NPHS1 NPHS2 NPM1 NPPA NPPB NPR1 NPS NPY NPY1R NPY2R
NQO1 NR2F2 NR3C1 NR3C2 NR4A1 NR5A1 NRARP NRAS NRF1 NRG1 NRG2 NRG3 NRP1 NRP2 NT5E NTF3 NTF4 NTN1 NTN3 NTN4 NTN5 NTNG1 NTNG2 NTRK1 NTRK2
NTRK3 NTS NUAK1 NUCLEOLIN NUMB OASL OCLN OGFOD1 OGN OLIG2 OLR1 OMD ONECUT1 OPTC ORAI1 OS9 OSM OTP OTX1 OTX2 OVOL2 P2RY2 P2RY4 P4HB PAIP2
PAK2 PARD3 PARD3B PARK7 PARP1 PAX2 PAX3 PAX6 PAX7 PAX8 PBRM1 PCDH1 PCDH12 PCDH8 PCGF1 PCSK7 PCSK9 PDCD1 PDCD10 PDCD1LG2 PDCD4 PDCD6 PDCL3 PDE5A PDGFA
PDGFB PDGFC PDGFD PDGFRA PDGFRB PDGFRL PDIK1L PDPN PDX1 PDZRN3 PEAK1 PECAM1 PEG3 PF4 PFKFB3 PFN1 PGF PGK1 PGR PHC3 PHEX PI3 PIAS4 PIDD1 PIK3AP1
PIK3C2A PIK3C3 PIK3CA PIK3CB PIK3CD PIK3CG PIK3R1 PIK3R2 PIK3R3 PINK1 PITX1 PITX2 PITX3 PKD2 PKDREJ PKM PLA2G1B PLA2G2A PLAT PLAU PLAUR PLCB1 PLCB2 PLCB3 PLCB4
PLCD1 PLCD3 PLCD4 PLCE1 PLCG1 PLCG2 PLCH1 PLCH2 PLCL1 PLCL2 PLCZ1 PLD1 PLD2 PLEK PLG PLK1 PLOD1 PLPP3 PLVAP PLXDC1 PLXNA1 PLXNA2 PLXNA3 PLXNA4 PLXNB1
PLXNB2 PLXNB3 PLXNC1 PLXND1 PMAIP1 PMEL PMS1 PMS2 PODXL POLB POLD1 POLG POMC POR POSTN POTEF POU5F1 PPARA PPARG PPARGC1A PPARGC1B PPBP PPIA PPIC PPIG
PPP1R12A PPP4R3A PPY PRCC PRDM10 PRDM16 PRDX2 PREX2 PRF1 PRKACA PRKACB PRKACG PRKDC PRKG1 PRKN PRL PRLR PROCR PROK1 PROK2 PROM1 PROP1 PROX1 PRR13 PRSS3
PSEN1 PSMA7 PSMC6 PSMD5 PTCH1 PTCRA PTEN PTF1A PTGER1 PTGER2 PTGER3 PTGER4 PTGES PTGFRN PTGIR PTGIS PTGS1 PTGS2 PTH PTHLH PTK2 PTK2B PTK7 PTN PTOV1
PTPA PTPN1 PTPN11 PTPN12 PTPN13 PTPN2 PTPN3 PTPN4 PTPN6 PTPRB PTPRC PTPRD PTPRG PTPRJ PTPRK PTPRM PTPRO PTPRQ PTPRU PTPRZ1 PTS PTX3 PVR PXN PYY
QRSL1 RAB11A RAB3B RAB4A RAB5A RAB7A RAB7B RABEP1 RAC1 RAC2 RAC3 RAD23A RAD23B RAD51 RAF1 RAG1 RALA RALGDS RAMP2 RAP1A RAP1B RAP2B RAPGEF1 RAPGEF3 RASA1
RASGRP3 RASIP1 RASL12 RASSF1 RB1 RBFOX3 RBMS1 RBPJ RCAN1 RCAN2 RCAN3 RDX RECK REG1A REG4 REL RELA RELN REM1 REN RET RETNLB REV1 RFX2 RGS3
RGS5 RHEB RHO RHOA RHOB RHOBTB1 RHOBTB2 RHOC RHOD RHOF RHOG RHOH RHOJ RHOQ RHOU RHOV RICTOR RIN2 RIPK2 RLIM RNASE1 RND1 RND2 RND3 RNF121
RNF43 ROBO1 ROBO2 ROBO3 ROBO4 ROCK1 ROCK2 ROR1 ROR2 RORA ROS1 RPE65 RPL13A RPL23A RPLP0 RPS18 RPS27A RPS6 RPS6KA1 RPS6KA2 RPS6KB1 RPS7 RPTOR RRAS RRAS2
RRM1 RSPO2 RTEL1 RTN4R RUNX1 RUNX1T1 RUNX2 RYK RYR2 S100A4 S100B S1PR1 S1PR2 S1PR3 SAG SALL4 SCARB1 SCGB1A1 SCN10A SCN1A SCN2A SCN3A SCN4A SCN5A SCN8A
SCN9A SCTR SCUBE2 SDC1 SDC2 SDC4 SDCBP SDHB SDHC SELE SELL SELP SELPLG SEMA3A SEMA3B SEMA3C SEMA3D SEMA3E SEMA3F SEMA3G SEMA4A SEMA4B SEMA4C SEMA4D SEMA4F
SEMA4G SEMA5A SEMA5B SEMA6A SEMA6B SEMA6C SEMA6D SEMA7A SERPINB2 SERPINB5 SERPINC1 SERPINE1 SERPINE2 SERPINF1 SETD2 SETD3 SFRP1 SFRP2 SFTPA1 SFTPA2 SFTPB SFTPC SFTPD SGF29 SGK1
SH2B3 SH2D2A SH3RF2 SHB SHC1 SHC2 SHC3 SHC4 SHH SIGLEC1 SIL1 SIRPA SIRT1 SIRT3 SIX2 SKA1 SKP2 SLAMF1 SLC16A1 SLC16A3 SLC16A4 SLC16A8 SLC17A5 SLC24A5 SLC25A16
SLC25A33 SLC26A3 SLC29A1 SLC2A1 SLC2A14 SLC2A3 SLC2A4 SLC5A5 SLC8A1 SLCO2A1 SLIT1 SLIT2 SLIT3 SMAD2 SMAD3 SMAD4 SMAD5 SMAD6 SMAD7 SMAD9 SMARCA4 SMARCB1 SMARCD3 SMIM20 SMN1
SMN2 SMTN SMUG1 SNAI1 SNAI2 SNCA SNRK SNRPB SOCS1 SOCS2 SOCS3 SOD1 SOD2 SOD3 SOS1 SOX1 SOX10 SOX17 SOX18 SOX2 SOX3 SOX4 SOX7 SOX9 SP1
SP2 SP3 SP7 SP8 SPARC SPARCL1 SPHK1 SPI1 SPICE1 SPINK5 SPINT1 SPN SPP1 SPRED1 SPRY1 SPRY2 SPRY3 SPRY4 SPTA1 SRC SRF SRGAP1 SRGAP2 SRGAP3 SRM
SRPK1 SSBP1 SST SSTR1 SSTR2 SSTR3 SSTR4 SSTR5 SSX2 STAB1 STAB2 STAT1 STAT2 STAT3 STAT4 STAT5A STAT5B STAT6 STC1 STC2 STK11 STUB1 STX7 SUCLG1 SUCLG2
SULT2B1 SUMO1 SUMO2 SUZ12 SVEP1 SWSAP1 SYK SYN2 SYN3 SYNGAP1 SYNPO SYP TAC1 TACR1 TACR2 TACR3 TAGLN TAL1 TAOK1 TAOK3 TARDBP TBK1 TBP TBX1 TBX18
TBX2 TBX20 TBX3 TBX4 TBX5 TBX6 TBXT TCF15 TCF21 TCF3 TCF4 TCHP TCOF1 TCP1 TCP10L3 TEAD4 TEK TERT TET1 TET2 TFAM TFB2M TFE3 TFEB TFPI
TFPI2 TFRC TG TGFA TGFB1 TGFB2 TGFB3 TGFBR1 TGFBR2 TGFBR3 TGM2 TH THBD THBS1 THBS2 THBS3 THBS4 THOC5 THPO THY1 TIE1 TIMP1 TIMP2 TIMP3 TIMP4
TIPARP TJP1 TJP2 TK1 TKTL1 TLR1 TLR10 TLR2 TLR3 TLR4 TLR5 TLR6 TLR7 TLR8 TLR9 TLX1 TM4SF18 TMEM184A TMEM184B TMEM204 TMEM205 TMPRSS2 TNF TNFAIP8 TNFRSF10A
TNFRSF10B TNFRSF11B TNFRSF13C TNFRSF1A TNFRSF1B TNFRSF4 TNFRSF8 TNFRSF9 TNFSF10 TNFSF11 TNFSF13B TNNI3 TNNT1 TNNT2 TNS1 TNS2 TOMM34 TOP1 TOP2A TP53 TP63 TPBG TPCN1 TPCN2 TPO
TPR TPX2 TRAF6 TRAF7 TRIL TRIM28 TRIM33 TRIP11 TRPC1 TRPC3 TRPC6 TRPV4 TSC1 TSC2 TSHR TSPAN8 TTC39B TTN TTR TUBB4A TWIST1 TWIST2 TXK TXN TXNIP
TXNRD1 TYK2 TYMP TYMS TYR TYRO3 TYRP1 UBB UBBP4 UBC UBD UBIAD1 UBL4A UBL4B UBL7 UBQLN1 UBQLN2 UBQLN3 UBQLN4 UBQLNL UCP1 UCP2 UGDH UGT1A1 UGT1A8
UGT1A9 UGT2B17 UHMK1 UNC50 UNC5B UNG UPK1B USF1 USH2A USHBP1 UTF1 VASH1 VASH2 VASP VAV1 VAV2 VAV3 VCAM1 VCAN VCL VDR VEGFA VEGFB VEGFC VEGFD
VEZF1 VGF VHL VHLL VIM VLDLR VNN1 VNN3P VPS51 VSTM4 VTN VWA1 VWA7 VWF WARS2 WAS WASF1 WASF2 WASF3 WASL WDFY2 WDTC1 WEE1 WIF1 WNT1
WNT10A WNT10B WNT11 WNT16 WNT2 WNT2B WNT3 WNT3A WNT4 WNT5A WNT5B WNT6 WNT7A WNT7B WNT8A WNT9A WNT9B WT1 WWTR1 XBP1 XIAP XRCC1 YAP1 YARS1 YBX1
YES1 YWHAG ZBTB10 ZEB1 ZEB2 ZFAND4 ZFP42 ZFP90 ZFPM1 ZFPM2 ZMYM2 ZMYM3 ZNF274 ZNF423 ZPR1 ZSCAN21
